Organism: Drosophila melanogaster
Source: FlyBase phenotype annotations (phenotypic class, or the anatomical structure affected)
Aspect: phenotypic class

Genes whose perturbation gives this phenotype (1):
- sni (sniffer): sni<1> (adult stage) PMID:40108451

Phenotype: increased rate of adult locomotory behavior
Phenotype that is an increase in any kind of rate (e.g. speed, frequency) of adult locomotory behavior (GO:0008344). 'adult locomotory behavior' is defined as: 'Locomotory behavior in a fully developed and mature organism.'.
Identifier: FBcv:0007538
Parent terms: is a abnormal adult locomotory behavior; is a increased rate of locomotory behavior
